Organism: Rattus norvegicus
Source: Rat Genome Database Pathway Ontology annotations
Evidence codes: IAGP association of genotype and phenotype; IDA direct assay; ISO sequence orthology; ISS sequence or structural similarity; TAS traceable author statement

Genes annotated directly (15):
- Gstt1 (glutathione S-transferase theta 1): ISS PMID:10720752
- Gsta2 (glutathione S-transferase alpha 2): IDA PMID:17197701; ISS PMID:10720752
- Gstm5 (glutathione S-transferase, mu 5): ISS PMID:10720752
- Gstm3 (glutathione S-transferase mu 3): ISS PMID:10720752
- Gstp1 (glutathione S-transferase pi 1): IDA PMID:11018474; IDA PMID:15110098
- Gstm2 (glutathione S-transferase mu 2): IAGP PMID:12624007
- Gstm5l (glutathione S-transferase, mu 5-like): ISS PMID:14576844
- Gstm1 (glutathione S-transferase mu 1): ISS PMID:10720752
- Gstm7 (glutathione S-transferase, mu 7): TAS PMID:10720752
- Gsta1 (glutathione S-transferase alpha 1): IDA PMID:17197701; ISS PMID:10720752
- Gstk1 (glutathione S-transferase kappa 1): ISS PMID:10720752
- Gsto2 (glutathione S-transferase omega 2): ISO PMID:10720752
- Gstt2 (glutathione S-transferase theta 2): ISS PMID:10720752
- Gsto1 (glutathione S-transferase omega 1): ISS PMID:10720752
- Gsta4 (glutathione S-transferase alpha 4): IDA PMID:11018474; ISO PMID:10720752

Pathway: glutathione conjugation pathway
The glutathione conjugation of endogenous and exogenous electrophilic compounds represents a major pathway phase II biotransformation. The glutathione conjugates may either be excreted or undergo further processing.
Identifier: PW:0000373
Parent terms: is a oxidative stress response pathway; is a phase II biotransformation pathway
